# Cuboidal cell, pancreas

Organism: Homo sapiens
Source: Human Reference Atlas ASCT+B tables
Organ: pancreas

Gene markers (1):
- Keratin 19

Located in: Intercalated duct
